Organism: Xenopus laevis
Source: Gene Ontology annotations
Aspect: cellular component
Evidence codes: ISS sequence or structural similarity

Genes annotated directly (1):
- kics2.L: part of, ISS

GO term: KICSTOR complex
A protein complex that regulates the TORC1 signaling pathway in response to nutrients. The KICSTOR complex is composed of KPTN, ITFG2, C12orf66 and SZT2.
Identifier: GO:0140007
Parent terms: is a protein-containing complex
